Organism: Gallus gallus
Source: Gene Ontology annotations
Aspect: cellular component
Evidence codes: IBA biological aspect of ancestor; IEA electronic annotation

Genes annotated directly (3):
- KNTC1: is active in, IBA | located in, IEA
- RAB11A (RAB11A, member RAS oncogene family): colocalizes with, IEA
- ZW10: is active in, IBA

Genes annotated directly: located in, IEA (9):
- CENPE (centromere protein E)
- CHMP1B (charged multivesicular body protein 1B)
- CHMP2A (charged multivesicular body protein 2A)
- CHMP2B (charged multivesicular body protein 2B)
- CHMP3 (charged multivesicular body protein 3)
- CHMP4C (charged multivesicular body protein 4C)
- CHMP5 (charged multivesicular body protein 5)
- CHMP7 (charged multivesicular body protein 7)
- KIF18A (kinesin family member 18A)

GO term: kinetochore microtubule
Any of the spindle microtubules that attach to the kinetochores of chromosomes by their plus ends, and maneuver the chromosomes during mitotic or meiotic chromosome segregation.
Identifier: GO:0005828
Synonyms: pole-to-kinetochore microtubule
Parent terms: is a spindle microtubule
